# myotonic dystrophy type 1

Organism: Homo sapiens
Source: GenCC gene-disease validity submissions

Genes (1):
- DMPK (DM1 protein kinase): strong (autosomal dominant, Labcorp Genetics (formerly Invitae)) PMID:1310900 PMID:8673132; definitive (autosomal dominant, G2P)

Identifier: MONDO:0008056
